# L-methionine salvage from methylthioadenosine (GO:0019509)

Organism: Mus musculus
Source: miEAA, GO Annotations indirect mature

microRNAs (1):
- mmu-miR-26a-5p
